# melanocyte-stimulating hormone receptor activity

Organism: Canis lupus familiaris
Source: Gene Ontology annotations
Aspect: molecular function
Evidence codes: IBA biological aspect of ancestor; IEA electronic annotation

Combining with melanocyte-stimulating hormone to initiate a change in cell activity.

Genes annotated directly (4):
- MC1R (melanocortin 1 receptor): enables, IEA; IBA
- MC3R (melanocortin 3 receptor): enables, IBA; IEA
- MC4R (melanocortin 4 receptor): enables, IBA; IEA
- MC5R (melanocortin 5 receptor): enables, IEA

Identifier: GO:0004980
Synonyms: melanocyte stimulating hormone receptor activity; melanophore-stimulating hormone receptor activity
Parent terms: is a melanocortin receptor activity
